Relations of Homo sapiens HM13 in MSigDB transcription factor motif sets, through Pathway Commons

HM13 has its expression controlled by E4F1; ELF1; ETS1; ETS2; ETV7; GABPA; GABPB2; MAZ; MIF; RFX1.